Organism: Homo sapiens
Source: Harmonizome dataset Sanger Dependency Map Cancer Cell Line Proteomics
Set type: cell line
Association: gene-cell line associations by differential expression of genes across cell lines
Measurement: protein expression by mass spectrometry

Higher abundance (100):
ACADM, ACTR2, ACTR3, ACY3, ADO, ANXA6, ANXA7, ARHGAP17, ARHGEF7, ARPC1B, ARPC2, ARPC3, ARPC5, ARPC5L, ATIC, BAX, BLOC1S1, BLOC1S5, BRD3, CAPZB, CD40, CES1, CFAP47, CHMP4A, CLIP2,
CMTR1, CNTRL, CSK, CTSG, CYP24A1, DESI1, EHD4, EIF2AK2, FAS, FNBP1, GOT1, GRHPR, HLA-B, HLA-DQB1, HLA-H, IFI30, IFI35, IFIH1, IFIT1, IFIT3, IFIT5, IL4I1, IRF9, ISG15, ISG20,
KIF1C, LAP3, LOC101928572, LRRC8D, LYSMD2, MOB3A, MPP2, MX1, NAPA, NCF2, NFKB1, NFKB2, NMI, NT5DC1, OAS3, PGAM1, PIP4K2A, POLG, PSMB10, PSMB8, PSMB9, PSME1, PSME2, PTPN6, RGS10,
RGS3, RPL15P19, RPL26, SEMA7A, SERPINB9, SET, SLFN5, SRA1, STAT1, STAT2, STAT6, STK38L, STK4, SZRD1, TAPBP, TBK1, TIGAR, TMEM132A, TNFAIP8, TRAFD1, TRIM21, UBE2L6, UNC119, USP15, ZNF292

Lower abundance (100):
SPECC1L LRRC59 PTPN12 PIGT ZNF830 MIS12 ADGB PPIL2 ATAD2 SLC25A10 HAUS5 CUX1 NUBPL MPRIP ERCC5 FHL3 TMEM9 FPGS NOL3 PARS2 CERS2 LOC105373271 CDCP1 RCN2 PLD3
ATP2B2 NUCB2 RAB39A CENPF ZKSCAN1 ZNF671 LTN1 ANXA1 FGFRL1 STAT5B ARMC10 HIP1 TSEN34 MTO1 SARM1 RPS6KB2 VAT1 GFM2 TRUB2 ALDH3A2 FOXRED1 SNTB2 ITGAV SDC1 CHD1L
RRAS AATF MED12 VRK2 SLC6A3 FANCD2 LPIN1 AP2A2 ITGB1 TFAP4 IRF8 FOCAD MKKS MRPL3 SP4 KIF5C DHRS11 OR4E2 CANT1 EXD2 COL6A2 EHHADH PTPRK ITK GNB4
SPC25 HPS5 ZNF557 MACROD1 ESRRB NDUFAF5 SUN1 AP1M2 GDAP2 DPP10 LOC105371242 DSC3 ATL2 ANLN MAP3K20 H2AC3P AK1 MAK16 CAND2 CPD P4HA2 FN1 MICU1 AURKA TRIP6

Gene list: BONNA-12
cell line derived from Other Blood Cancers Metastasis (Cell Model Passports, SIDM00984)
Link: https://cellmodelpassports.sanger.ac.uk/passports/SIDM00984
